# transition metal ion homeostasis (GO:0055076)

Organism: Caenorhabditis elegans
Source: WormEnrichr library GO Biological Process GeneRIF Predicted zscore
Set type: genes predicted for the term from their co-expression with genes already linked to it

Genes (200):
C14A4.12, sma-10, dec-7, bam-2, C11E4.6, crim-1, hlb-1, lro-1, T07D3.4, unc-53, sgk-1, F13D2.1, dpy-31, F59F5.3, F41C3.8, klp-4, egl-44, magu-2, tmbi-4, atg-2, ldb-1, F42G2.2, catp-1, ttyh-1, ifd-2,
C18C4.7, pbo-4, egl-8, inx-17, ncam-1, mca-2, ZC506.1, acl-12, ctl-2, C05D10.4, hir-1, T02C5.1, vpat-1, R05G6.10, T23F2.2, ifp-1, unc-83, acs-12, frm-7, nhr-79, rig-3, F36G3.1, siah-1, T19D12.6, ZK1290.13,
bar-1, nhr-45, sulp-8, pat-2, nrfl-1, nfm-1, mab-31, C25F9.5, inx-5, ipla-7, unc-43, dep-1, unc-82, bicd-1, pmp-2, C32F10.4, kgb-1, mrp-1, ZC204.12, C25E10.12, tap-1, Y32F6B.1, lfe-2, tmc-2, sma-5,
cest-5.2, cest-26, tep-1, rig-1, F56D5.6, apm-1, coel-1, ptrn-1, kin-29, pmp-4, daf-3, pes-4, cyp-33C7, sma-9, mak-2, F14B8.5, ptp-1, gcp-2.1, tag-343, sdpn-1, ifo-1, cpz-2, asd-2, ZK1055.6, unc-44,
Y57G11C.31, mlk-1, acox-1.6, zip-12, mig-15, rfip-1, T19C3.4, F11D5.1, rtkn-1, F42C5.9, Y59H11AR.6, tpa-1, gid-2, cup-16, hum-6, F55H12.3, atgp-1, K04A8.1, gpa-17, vhp-1, C27H5.2, rsf-1, arrd-25, pqm-1, pqn-89,
ptr-23, tmem-24, ncr-1, yap-1, acs-17, adah-1, F13D11.4, uig-1, lin-18, egl-15, egal-1, F10G8.8, rsd-3, frm-2, ttm-5, oac-46, sup-37, plc-2, rei-2, let-23, hex-2, itr-1, lgmn-1, C07E3.3, itx-1,
gei-1, exc-5, soc-2, F49E2.2, fln-2, jph-1, hlh-30, dlk-1, shn-1, M04C3.1, nhr-14, svh-2, Y102A11A.3, Y37A1A.4, syx-2, tag-278, F21A3.11, T20B3.1, gtnt-12, tps-1, T13H5.1, inx-15, K10B4.3, tmyb-1, nhr-8,
prmn-1, eri-12, F54D1.6, rga-5, C39H7.4, fut-8, trpa-1, K02E2.6, ZC190.4, math-20, F14B8.6, hif-1, acy-3, tbc-7, dct-6, nhr-3, fhod-1, pgrn-1, attf-4, wdr-62, eps-8, R07E3.1, lrk-1, ifd-1, math-24
